# cell-cell junction maintenance

Organism: Sus scrofa
Source: Gene Ontology annotations
Aspect: biological process
Evidence codes: IBA biological aspect of ancestor; IEA electronic annotation

The maintenance of junctions between cells.

Genes annotated directly (1):
- CD177 (CD177 molecule): involved in, IBA

Genes annotated directly: involved in, IEA (5):
- CSF1R (colony stimulating factor 1 receptor)
- F2RL1 (F2R like trypsin receptor 1)
- KIRREL1 (kirre like nephrin family adhesion molecule 1)
- F2R (coagulation factor II thrombin receptor)
- PRTN3 (proteinase 3)

Further genes annotated to more specific terms (13):
- DSP (desmoplakin)
- FERMT2 (FERM domain containing kindlin 2)
- KIF14 (kinesin family member 14)
- WHRN (whirlin)
- KIFC3 (kinesin family member C3)
- DSC1 (desmocollin 1)
- KIF13B (kinesin family member 13B)
- INAVA (innate immunity activator)
- PKP1 (plakophilin 1)
- PLEKHA7 (pleckstrin homology domain containing A7)
- CNTNAP1 (contactin associated protein 1)
- AFDN (afadin, adherens junction formation factor)
- MTSS1 (MTSS I-BAR domain containing 1)

Identifier: GO:0045217
Synonyms: intercellular junction maintenance
Parent terms: is a cell junction maintenance; is a cell-cell junction organization
Child terms with annotated genes: desmosome maintenance (3); adherens junction maintenance (8); paranodal junction maintenance (2)
